Hypophosphatemia
Homo sapiens, Harmonizome dataset DisGeNET Gene-Phenotype Associations

Link: https://www.disgenet.org/browser/0/1/0/C0085682
Set type: phenotype
Association: gene-phenotype associations curated from genetic association studies
Measurement: genetic association by data aggregation from genome-wide association and other genetic association studies

Genes (68):
ANKH, CLCN5, AP2S1, LOC102724197, MEN1, FGFR3, CORO7, KL, NAPSA, CXCL8, CST3, DTL, DMP1, SMS, CTNS, GPT, AZI2, TRMO, SLC2A2, CLCN7, ALG13, PTH, NCKAP1, BCR, NAA25,
ENPP1, HRAS, NR1I2, RAPGEF5, ACOT8, SLC34A3, GCM2, CASR, GNAS, CLOCK, NAP1L1, TCF21, CDC73, SUCLG1, AQP2, OCRL, NAMPT, CYP27B1, FGF7, FGFR1, SFRP4, NHERF1, TNFSF11, CYP2R1, PTH1R,
SLC20A2, FGF2, PHEX, MEPE, SLC34A1, NRAS, VDR, TCIRG1, FBN1, TAB3, ALDOB, FGF23, GGTLC1, PER2, FAM20C, SNX10, SRY, COL4A3
